Gene list: Nephroblastoma
Species: Homo sapiens
Database: Harmonizome dataset DisGeNET Gene-Disease Associations
Description: A kidney cancer that affects the kidneys and typically located_in children. (Human Disease Ontology, DOID_2154)
Link: https://www.disgenet.org/browser/0/1/0/C0027708
Set type: disease
Association: gene-disease associations curated from genetic association studies
Measurement: genetic association by data aggregation from genome-wide association and other genetic association studies

Genes (520):
DLG2, BMP7, TGFA, TGFB1, OGG1, SMAD4, IFNB1, WNT4, KLF4, WNT5A, PKHD1, RNF40, DICER1, PTPRC, MSLN, PTPA, ARHGEF1, HSPA1A, SRF, MUC1, RNMT, HOXD10, JAG1, DNASE1, REN,
TES, IGF1, SOX9, ABCB1, RAB40B, TTN, SIX3, RBBP7, SRSF1, CTNNA3, PTN, PTGS2, SHMT1, TRIM37, SRY, MKNK1, PRKCA, PGR, BMPR1A, AREG, FRS2, CCN1, BCOR, PIK3R1, RFC1,
DROSHA, NOX4, HMGA2, MTTP, IL6, NCAM1, RBP2, FN1, TAL1, HAVCR1, ACVR2B, NPY, TERT, FZD1, BAK1, CRP, HDAC1, VDR, CTNNB1, PTP4A3, NOTCH1, CDKN3, PIK3CD, CTCF, PNPLA2,
BCL2, FUT4, HSPA1B, BCORL1, CDKN2B, EZH2, FIBP, CDKN2A, MSH6, MLH1, ROR1, MCM2, AKR1C3, GDNF, SEMA6A, SET, NEFL, HIF1A, CD2AP, TET2, HLA-A, CALCA, SLC67A1, THOP1, TSPO,
DNMT3A, CEP57, RAP1A, CDH1, LIAT1, FBXW8, SALL1, NRAS, BAALC, BMP2, SERPINF1, TCN2, IGF2, HSPA4, GPC4, BRCA1, HNF1A, INTS2, BRINP1, ANXA5, CD151, IL2, HACE1, CRABP2, AMER1,
KLHL2, KCNQ1, SALL4, OPN1SW, CFLAR, ALX4, IRX3, SALL2, CYP19A1, HLA-DQA1, LIN28A, HRAS, IFI16, BASP1, PPP1R2C, RUNX1, SNAI2, FANCB, CASP8, NDC80, EWSR1, LUZP2, PBX2, SFRP1, CHEK2,
CIB2, FASLG, WLS, BRCA2, OSR1, VAMP7, SLC2A3, CHUK, BCL2A1, VHL, BUB1, TP73, NSD1, CDH13, KIT, NPM1, LSAMP, PHF2, CDH11, RUNX3, PDGFRB, NPHP1, TERF1, CSF3R, CEBPA,
MSX1, CD38, IRF8, NFE2L2, PARP1, CASP3, TTK, SMTN, MAPK8IP1, TIMP4, DMRT3, MAPK3, ATF3, TOP2A, NES, DKK1, RASSF1, ESR1, RIN1, SLC19A1, KRAS, RPE65, CD44, PHB1, EGR1,
EPHB2, ZNF224, GPC3, SETBP1, PRDM2, CCN2, CD59, CLYBL, FBXW7, QPRT, GAPDH, EGFR, IL17A, CALB2, PAX5, IL15, MYH11, IRX5, PTCH1, CD274, TSG101, TBXA2R, MLLT1, ATG4B, NAP1L4,
WFDC1, ABL1, HDAC4, LIN28B, PHLDA2, PAX2, PAX8, SMR3B, BECN1, MYOD1, CCN3, RET, NHS, IL21, NPHS2, ARID1A, MDK, CBFB, HCRTR1, PCSK9, BRAF, PMS2, ELP4, ZFPM2, TRIP13,
CD24, BLCAP, PIK3CB, ERCC2, PIEZO1, SPI1, HTRA2, PMEL, EYA1, HSP90AA1, SLC2A1, CDX1, SPP1, REST, FZD7, PPBP, ASXL1, SRPK1, TBC1D9, MTHFR, AMER2, PTH, GATA4, FLT3, VPS4B,
WWOX, FZD5, RB1, AATF, ERBB2, SCT, COL4A1, SLC8A1, VEGFA, KMT2A, FLI1, EXT2, SMAD2, MSH3, MAP3K4, GATA2, MPZ, PIK3CG, SOSTDC1, RARA, CITED1, VIM, MRC1, PIAS4, DTX4,
KLK3, MIB1, KDR, BCS1L, PAWR, CMIP, TRIM28, CEACAM5, SYCP3, INSR, PAF1, BBS9, IGF2R, TTF1, CD40LG, CTNNA1, CD80, CDC73, DIS3L2, EPHA2, SIX1, SIX2, POU6F2, DGCR8, TH,
LHX1, AKT1, MARCKSL1, APOBEC3A_B, MFAP1, NGF, KLF15, CKAP4, CDKN1C, NKX2-1, HLA-C, ATN1, GUSB, KRT20, BUB1B, PLXNA1, NR2C2, PRTN3, RGS6, STIL, PTEN, SPRY1, S1PR2, GABPA, NR0B1,
FGF3, FSHB, HNF1B, PALB2, RUNX1T1, EGR3, FEN1, PODXL, CALR, INS, IFNG, WT1, AMH, RECK, CORO1A, CCND1, GLRA2, THBS1, GLIPR1, NGFR, MYCN, PLCG2, PRAME, NKX6-1, BUB3,
SOD1, RASSF7, HNRNPL, CYP27B1, CAT, STAT1, DDX1, BCR, JAK2, HBB, DEK, SGSM3, ABCB4, ABCC1, TSPAN7, COL11A2, ZBTB16, FGF8, LAMB2, ADGRE5, GATA1, EFS, KRT7, TSC2, ADAR,
MET, MVP, S100A4, MUC4, PROM1, APOBEC3A, DES, PLAG1, RPL10, THBD, CXCR4, NIPBL, LAMP3, PRAM1, GLI1, IGF1R, PON1, SRD5A2, EGR2, HDAC5, HDAC6, EMG1, TIMP1, NNAT, NCOA6,
PAX3, PIK3CA, COL6A3, WTIP, CRLS1, CDK4, DLK1, AFP, PHLDA1, PHOX2B, CD14, ETS1, SLC5A5, SLC38A2, MDM4, TP63, CTR9, ALDH1A1, ADGRE2, SMARCB1, PHF21A, MAP3K7, TERF2, NR5A1, PPP2R1A,
RGS4, CCNA1, BAP1, STK11, IBTK, NONO, HDAC3, F2RL3, MIA, PECAM1, ITGAX, ARHGAP24, LMO2, USP18, STIM1, CHRM3, STAT3, IL4, MAX, MBTPS1, TP53, PFN1, HPGDS, NF2, XPO5,
PCNA, MEIS1, CD34, MKI67, QRSL1, RTL8C, THY1, E2F3, LHCGR, ENO2, IL22, APRT, PRM1, SERPINE1, AR, FLII, LMO1, CA9, BARD1, MAP3K1, BDNF, APC, PAX6, CD99, DCC,
NPHS1, LMX1B, FH, CSF2, SAT2, MUC16, PLCE1, CSF3, HOXB4, ALK, UVRAG, ACTN4, FXR1, MIP, HGF, SYNPO, PDGFA, NCKIPSD, MTDH, RRM1
